iron ion binding
Schizosaccharomyces pombe, Gene Ontology annotations

Binding to an iron (Fe) ion.

Identifier: GO:0005506
Synonyms: iron binding
Parent terms: is a transition metal ion binding
Child terms with annotated genes: ferrous iron binding (5); ferric iron binding (1)
Aspect: molecular function
Evidence codes: IBA biological aspect of ancestor; IDA direct assay; IEA electronic annotation; ISM sequence model; TAS traceable author statement

Genes annotated directly (5):
- frp2 (ferric-chelate reductase Frp2): enables, ISM
- fep1 (Fe-sensing transcription factor Fep1): enables, IDA PMID:25806539
- thi2 (thiamine thiazole synthase): enables, IBA; IEA
- xan1 (alpha-ketoglutarate-dependent xanthine dioxygenase Xan1): enables, TAS PMID:15948966
- frp1 (Fe(3+)-chelate reductase Frp1): enables, ISM

Genes annotated directly: enables, IEA (11):
nfu1, erg25, erg11, adi1, ofd1, erg31, erg5, isu1, glt1, erg32, sur2

Genes annotated directly: enables, IBA (5):
rli1, isa2, dph4, ole1, dph3

Further genes annotated to more specific terms (3):
- fxn1 (frataxin)
- ofd2 (2-oxoglutarate-Fe(2+) oxygenase superfamily protein Ofd2)
- SPOM_SPBC1709.16C (aromatic ring-opening dioxygenase)
